Transcription factor: PA2G4 (proliferation-associated 2G4)
Species: Homo sapiens
Database: ChEA3 tissue library, colon
Content: genes co-expressed with the factor in samples of this tissue

Co-expressed genes (300):
CDK2, PRMT5, SSRP1, NME1, TYMS, NOP2, PAICS, PLK1, CCT7, GEMIN4, CDCA5, RAN, CDC20, CDK4, UTP4, MRTO4, NUCLEOLIN, NAT10, TEDC2, KPNA2, RAD54L, EIF5A, RCC1, TUBA1B, FEN1,
POLE3, POMGNT2, CDCA8, RRP9, NOC2L, KIFC1, FKBP4, KHSRP, ATAD3A, TPX2, SNRPB, STIP1, TRAP1, MCM6, GCSH, CCNB1, WDR5, TOMM40, MCM3, PPM1G, CCT8, TCOF1, PRMT1, ENTR1, MAD2L1,
WDR77, SKA3, CCT2, MCM2, TFDP1, NUP188, NUDT5, MCM5, MCM7, BYSL, MCIDAS, C1QBP, MRPS2, MRPL58, GRPEL1, ORC1, IPO4, TOMM22, TRIM28, TWNK, DPH2, LMNB2, GTSE1, TMEM201, SIGMAR1,
FOXM1, FANCG, GAL, IMP4, HSPD1, TACC3, SHCBP1, CCNF, XRCC6, RUVBL2, DHX33, GINS2, VARS1, CCT3, ALYREF, CHAF1A, PPP5C, CCDC137, CDC25A, EBNA1BP2, NOB1, RNPS1, TSSK5P, CCT4, RAD23B,
CAD, MCM4, DNMT1, GRWD1, CDC6, NCAPG, LDHB, KIF18B, KARS1, EFTUD2, MRGBP, ADSL, ESPL1, POLR3G, AURKB, KPNB1, HMGB1, TIMELESS, SUV39H1, PSMD3, CCNA2, CEP55, LRRC59, SERBP1, ARHGAP11A,
MRPL37, ZMYND19, PTGES3, PARP1, BOP1, FARSA, TSR1, MYBL2, U2AF2, BIRC5, CTU2, HMGB2, PES1, KIF2C, POLD1, EMC8, PTBP1, NOP14, NUP93, MYBBP1A, SMPD4, FBL, ABCF2, USP5, SHMT2,
UTP18, FTSJ3, QSOX2, DHX37, INCENP, CDC45, RPA1, PSMD11, LYAR, PGAM1, UHRF1, THOP1, H2AZ1, MTHFD1L, TEAD4, GPATCH4, MRM3, DNAAF5, NCAPH, RAC3, ASIC1, PKMYT1, RRM1, MCMBP, WNT10B,
CDT1, CBX2, TP73, KNSTRN, NIFK, CSTF2, MKI67, ATIC, PPRC1, CACYBP, USP39, RRP1, RRP1B, ZWINT, HSP90AB1, THOC3, DDIAS, TUBG1, PRC1, AASDHPPT, SLC25A22, ANP32A, RFWD3, PFAS, NACC1,
MDC1, POP1, GART, PMPCA, EME1, EIF4G1, EXOSC9, UNG, TOMM34, WDR46, RP13-685P2.7, RP11-216L13.21, ILF3, TUBGCP3, PBK, CDCA4, TROAP, SUPT16H, GTF3C4, ENO1, NAP1L4, SLC4A2, CCT5, SNAPC4, PIGW,
SET, CCDC86, POLR3H, PAX9, PLEKHN1, KIF23, RANGAP1, EEF1A2, PPIL1, SAE1, RUVBL1, IPO5, HOXC9, POP7, PSME3, ELAVL1, PNO1, HROB, NCAPD2, CENPO, TUBB, NPM1, NASP, RUMY4, GTPBP4,
ELAC2, KIF20A, XPO5, HNRNPM, UBE2O, OTX1, PPAT, TCP1, KDM1A, ILF2, PSMC3, HNRNPL, UBFD1, FTSJ1, CNOT9, SAPCD2, RECQL4, PIMREG, MCM10, PKN3, HASPIN, PYCR1, EIF4A1, RCC2, APEX1,
RFC4, SPINDOC, PLAC8L1, USP10, RACGAP1, CDC7, CDK1, EEF2KMT, RP11-564D11.3, PPP1R14B, TSN, BUB1, CTD-2318O12.1, PRPF4, DHX30, XRCC5, ASPNAT, EXO1, HDHD5, SRSF9, LMNB1, DDX1, PGAM5, DTL, MCTS2
